RIM101 (alkaline-responsive transcriptional regulator RIM101)
Saccharomyces cerevisiae, TFLink, small-scale evidence

Targets (37):
- VMA4 (H(+)-transporting V1 sector ATPase subunit E): northern blot [Yeastract]; PMID 25239548, 24170807
- PHO89 (Pho89p): array technology/partial DNA sequence identification by hybridization,full identification by RNA sequencing,western blot [Yeastract]; PMID 20385592, 26751950, 24170807, 25266663
- DIT2 (putative cytochrome P450): tag visualisation by enzyme assay [Yeastract]; PMID 9874208, 24170807
- CLB2 (B-type cyclin CLB2): northern blot [Yeastract]; PMID 25582350, 24170807
- SMP1 (Smp1p): array technology,array technology/partial DNA sequence identification by hybridization,chromatin immunoprecipitation assay,full identification by RNA sequencing,northern blot,quantitative reverse transcription pcr,reverse transcription pcr,western blot [Yeastract]; PMID 20190076, 20385592, 26751950, 12509465, 29301906, 24170807 and 2 more
- SIR2 (NAD-dependent histone deacetylase SIR2): western blot [Yeastract]; PMID 24170807, 25384977
- FTR1 (high-affinity iron permease FTR1): array technology/partial DNA sequence identification by hybridization,northern blot [Yeastract]; PMID 25239548, 20385592, 24170807
- SKT5 (Skt5p): western blot [Yeastract]; PMID 20641016, 24170807
- FUS1 (Fus1p): array technology/partial DNA sequence identification by hybridization,full identification by RNA sequencing,tag visualisation by enzyme assay [Yeastract]; PMID 20385592, 26751950, 24170807, 20333241
- MSB2 (Msb2p): quantitative reverse transcription pcr [Yeastract]; PMID 24170807, 20333241
- RIM8 (Rim8p): array technology,array technology/partial DNA sequence identification by hybridization,chromatin immunoprecipitation assay,full identification by RNA sequencing,northern blot,quantitative reverse transcription pcr,western blot [Yeastract]; PMID 20190076, 20382759, 20385592, 26751950, 12509465, 24170807 and 2 more
- IME2 (protein kinase IME2): tag visualisation by enzyme assay [Yeastract]; PMID 20038633, 8367297, 24170807
- CWP1 (Cwp1p): array technology,array technology/partial DNA sequence identification by hybridization,full identification by RNA sequencing,northern blot [Yeastract]; PMID 20382759, 20385592, 26751950, 12509465, 24170807, 19220866
- ENA1 (Na(+)/Li(+)-exporting P-type ATPase ENA1): anti tag western blot,reverse transcription pcr,tag visualisation by enzyme assay,western blot [Yeastract]; PMID 12453218, 17023428, 12509465, 24170807, 29021337, 25934176 and 1 more
- RIM101 (alkaline-responsive transcriptional regulator RIM101): array technology,array technology/partial DNA sequence identification by hybridization,full identification by RNA sequencing,reverse transcription pcr [Yeastract]; PMID 20385592, 26751950, 12509465, 24170807, 19243079
- PHO11 (acid phosphatase PHO11): northern blot [Yeastract]; PMID 11050096, 24170807
- CLN2 (cyclin CLN2): array technology/partial DNA sequence identification by hybridization,northern blot,tag visualisation by enzyme assay [Yeastract]; PMID 20382759, 25582350, 20385592, 24170807
- CTS1 (chitinase): array technology,northern blot [Yeastract]; PMID 12509465, 24170807
- FRE1 (ferric/cupric-chelate reductase): array technology/partial DNA sequence identification by hybridization,full identification by RNA sequencing,northern blot [Yeastract]; PMID 11050096, 20385592, 26751950, 24170807
- DIT1 (Dit1p): array technology/partial DNA sequence identification by hybridization,tag visualisation by enzyme assay [Yeastract]; PMID 24170807, 19220866, 9874208, 16024810
- CLN3 (cyclin CLN3): northern blot [Yeastract]; PMID 25582350, 24170807
- CTR3 (high-affinity Cu transporter CTR3): full identification by RNA sequencing,northern blot [Yeastract]; PMID 11050096, 26751950, 24170807
- YPS6 (aspartyl protease): full identification by RNA sequencing,northern blot [Yeastract]; PMID 20382759, 26751950, 24170807
- FET3 (ferroxidase FET3): array technology/partial DNA sequence identification by hybridization,northern blot [Yeastract]; PMID 25239548, 20385592, 24170807
- VMA2 (H(+)-transporting V1 sector ATPase subunit B): northern blot [Yeastract]; PMID 25239548, 24170807
- PRB1 (proteinase B): array technology,array technology/partial DNA sequence identification by hybridization,chromatin immunoprecipitation assay,full identification by RNA sequencing,northern blot [Yeastract]; PMID 12509465, 20385592, 26751950, 24170807
- SLT2 (mitogen-activated serine/threonine-protein kinase SLT2): western blot [Yeastract]; PMID 20641016, 24170807
- NRG1 (transcriptional regulator NRG1): array technology,array technology/partial DNA sequence identification by hybridization,chromatin immunoprecipitation assay,full identification by RNA sequencing,northern blot,reverse transcription pcr [Yeastract]; PMID 20382759, 26751950, 12509465, 18806212, 24170807, 19220866 and 2 more
- IME1 (transcription factor IME1): array technology/partial DNA sequence identification by hybridization,reverse transcription pcr,tag visualisation,tag visualisation by enzyme assay [Yeastract]; PMID 18595705, 20385592, 8367297, 24170807, 29301906
- ZRT1 (high-affinity Zn(2+) transporter ZRT1): array technology/partial DNA sequence identification by hybridization,full identification by RNA sequencing,northern blot [Yeastract]; PMID 26067383, 20385592, 26751950, 24170807
- AQY2 (Aqy2p): array technology/partial DNA sequence identification by hybridization,quantitative reverse transcription pcr [Yeastract]; PMID 19220866, 20385592, 26751950, 24170807
- PHO12 (acid phosphatase PHO12): northern blot [Yeastract]; PMID 11050096, 24170807
- PHO84 (phosphate transporter PHO84): array technology/partial DNA sequence identification by hybridization,northern blot [Yeastract]; PMID 11050096, 20385592, 24170807
- ENA2 (Na(+)-exporting P-type ATPase ENA2): northern blot [Yeastract]; PMID 20382759, 24170807
- ZPS1 (Zps1p): array technology/partial DNA sequence identification by hybridization,full identification by RNA sequencing,tag visualisation by enzyme assay [Yeastract]; PMID 19220866, 12509465, 26751950, 24170807
- FLO11 (Flo11p): full identification by RNA sequencing,northern blot,quantitative reverse transcription pcr,western blot [Yeastract]; PMID 25009170, 26751950, 20333241, 24170807, 18202364, 21908597
- RSB1 (phospholipid-translocating ATPase RSB1): array technology,full identification by RNA sequencing,western blot [Yeastract]; PMID 12509465, 18287536, 24170807, 26751950
